# GO0032088 negative regulation of nf kappab transcription factor activity

Organism: Mus musculus
Source: miEAA, miRWalk GO mature

microRNAs (27):
mmu-miR-297a-5p, mmu-miR-31-5p, mmu-miR-34a-5p, mmu-let-7b-5p, mmu-miR-15a-5p, mmu-miR-124-3p, mmu-miR-34b-5p, mmu-miR-146a-5p, mmu-miR-199a-5p, mmu-miR-301b-3p, mmu-miR-17-5p, mmu-miR-9-5p, mmu-miR-26a-5p, mmu-miR-340-5p, mmu-miR-93-5p, mmu-miR-324-3p, mmu-miR-541-5p, mmu-miR-30e-5p, mmu-miR-21a-5p, mmu-miR-7b-5p, mmu-miR-449a-5p, mmu-miR-136-5p, mmu-miR-1a-3p, mmu-miR-145a-5p, mmu-miR-195a-5p,
mmu-miR-425-5p, mmu-miR-149-5p
